Set: lateral IC periaqueductal gray
Species: Mus musculus (genes given as human orthologs)
Database: Harmonizome dataset Allen Brain Atlas Adult Mouse Brain Tissue Gene Expression Profiles
Set type: tissue
Association: gene-tissue associations by differential expression of gene across tissues
Measurement: gene expression by in situ hybridization

High expression (225):
TLCD2, CXCL2, SRPK3, GTPBP8, WRN, ZSCAN5B, MAP3K13, SLX4IP, FAAP24, DZIP3, CCL1, AP1S2, ANGPTL4, MPL, PAWR, GPATCH2, FAM89A, JADE3, UTS2R, SSMEM1, CCDC17, SRL, CLDN7, CFI, GPR183,
ASCC3, GRPEL2, UBE2E1, PCDHB16, DMBX1, RCE1, TXNDC8, HYCC2, NEK3, TTN, RIPK2, RTKN2, EXD1, CBFB, GKN2, SLC26A3, TRIM21, ERP27, ARRDC5, TAB1, GPATCH1, SPMIP5, PLSCR5, IFNA4, SLC26A5,
TINF2, MATCAP1, MMP27, OR10Q1, LRRC43, CD83, CCDC27, CGAS, TRAF4, SLC2A2, BFSP1, SNX30, SPIN4, PNKP, TUBAL3, PIGL, MARCHF11, NBAS, GXYLT1, CD300C, ONECUT1, HAS2, SMIM3, MSC, RWDD2A,
NR2F2, PLCXD3, DDX28, TMEM154, CUBN, WBP2NL, SCGB3A2, BPIFB4, BNC2, OR51D1, EBAG9, NEUROD4, LIF, TECR, CCL28, PCDHGA2, INVS, GSTO2, SLC28A1, TRIM66, ADGRF3, DDR2, SARS2, PHYKPL, CCDC146,
ABHD15, DNAI2, POFUT1, NINL, VWA5B2, VAMP4, TRMT13, MYO15A, TBC1D32, SLC25A41, SFRP4, ZNF182, AHCTF1, SFRP5, PPP2R3A, CDC7, DGCR2, UCHL3, NBR1, WDR73, ATPSCKMT, SIRAL2, CEP192, VSIG10L, MED1,
KCNMB2, APOC4, ATR, TTF2, MTARC2, MYBPH, KLHL1, RAB43, ZNF773, AGO3, DISP1, AIP, PPIL4, PLA2G12A, EPHB1, PCCA, IL7R, ZBTB11, TMEM177, GABPB1, TAS2R4, TCERG1, EDNRA, CDCA5, GTPBP4,
ZSCAN26, CYS1, DNAJC27, HJURP, IL23A, CACHD1, METRN, RPS8, TMEM39A, HPF1, KRT39, GALNTL5, CHIC2, IBSP, GPT2, GPC5, MED12L, DAND5, SEMA3F, RNASE12, TTC16, ANGPT4, CAPZA3, ACP7, NPFF,
NEIL2, CSTF2, DOC2A, ZNF692, HSF2BP, JAK1, WEE1, TMEM33, IL7, DOP1B, NPM3, RUMY1, ADRA2B, C4orf46, AXIN1, MTF2, PTPRM, CECR2, KHDRBS2, SETX, VAV2, SHC4, CA9, OR6K2, PCM1,
MAB21L1, C10orf53, SDAD1, NEXN, ALDOB, PCNP, TOR2A, NOVA1, SAMM50, CAPN7, RGS17, BRCA2, GPR87, UAP1L1, SEMA4D, LTBP3, SLC17A6, EPHA8, IL18RAP, HSF4, AIPL1, SENP8, TAS2R41, BBS9, AMT

Low expression (182):
DAZ2 IL6R SLC51B FBP2 HBP1 SEC31B RPA3 VRK2 DPYD SULT1C2 SEC16B IZUMO1 CLDN6 IL18 ARHGAP25 AMACR GCAT GALNT4 KRCC1 CHRNG CAMK1G LCLAT1 ADGRA2 LIPG HTR3A
DDAH2 SOCS6 SEH1L SIM1 BCL7C INSRR CARM1 NR2C2AP NT5DC2 ICE2 DAPL1 MGST2 CPXCR1 FMO2 TRPC6 MS4A2 EGFL6 STXBP2 CEP57L1 PWP1 LVRN WDR41 FEZF1 MTR CPB1
GPN2 LRRC71 SLC10A5 ZNF496 CUZD1 AAR2 ADORA2A LARP1 CCHCR1 STK3 FABP6 EFL1 CFD RNF167 ADI1 RBP4 WEE2 AVPR2 SLC3A2 WDR86 CDC6 RBP3 IL1R2 XPA PRMT6
RNF2 SCML4 YIPF7 TSPAN31 SYNGR4 ADAMTS7 EXO5 TWF2 KLF11 ARF6 PDE6A C1orf35 UCP2 NAB1 FAM217A WDR17 ISLR ZFP82 STARD8 PPFIA2 TRPV4 DMBT1 C1orf210 OR1B1 DCPH1
H2AZ2 ISX GGT1 CNTD1 PROZ CIAO3 PLBD1 ETFBKMT PNPLA1 FAM90A1 INAVA IL12RB2 IFT70B FYB2 CFLAR MORC1 CINP AMPD1 SLC30A4 PCDHB2 MAGT1 AP4M1 NRAS NPY2R EQTN
RFX2 ZNF148 KRT24 FOXS1 FARS2 SPMIP9 GINS3 ACTN4 ZNF208 CES4A PLGRKT CORO1A ALOX12 UBXN2B TOP3B CTNNA2 TMEM9B CD5 CLCA1 VWA5B1 BCL2L10 ANKIB1 BORCS5 NUP43 FHL2
FAHD1 RFC1 DNASE2 CABP2 LUM KLHL15 RBM4B ADGRE1 SLC45A2 TOMM6 OR2T6 CYP3A5 CRIPTO CHRNA3 UGGT2 ECHDC2 ANKRD22 CCND2 MID1 PRKAB1 E2F7 C1QTNF7 C1QTNF2 LYRM2 DPAGT1
PCGF6 FKTN USP46 RPAP2 MATN2 EIF6 MND1
